negative regulation of canonical NF-kappaB signal transduction
Danio rerio, Gene Ontology annotations

Any process that stops, prevents, or reduces the frequency, rate or extent of a canonical NF-kappaB signaling cascade.

Identifier: GO:0043124
Synonyms: down regulation of I-kappaB kinase/NF-kappaB cascade; down-regulation of I-kappaB kinase/NF-kappaB cascade; downregulation of I-kappaB kinase/NF-kappaB cascade; inhibition of I-kappaB kinase/NF-kappaB cascade; negative regulation of I-kappaB kinase/NF-kappaB cascade; negative regulation of I-kappaB kinase/NF-kappaB signaling
Parent terms: is a regulation of canonical NF-kappaB signal transduction; is a negative regulation of intracellular signal transduction
Regulates: negatively regulates canonical NF-kappaB signal transduction
Aspect: biological process
Evidence codes: IBA biological aspect of ancestor; IDA direct assay; IEA electronic annotation

Genes annotated directly (1):
- chuk (component of inhibitor of nuclear factor kappa B kinase complex): acts upstream of or within, IDA PMID:16051172

Genes annotated directly: involved in, IEA (4):
nkiras2, nkiras1, nfkbil1, zgc:113184

Genes annotated directly: involved in, IBA (5):
tnfaip3, siva1, otud7b, nlrx1, nfkbiaa
